# GO0006670 sphingosine metabolic process

Organism: Mus musculus
Source: miEAA, miRWalk GO mature

microRNAs (3):
- mmu-miR-26a-5p
- mmu-miR-34b-5p
- mmu-miR-340-5p
